# Premature Arteriosclerosis

Organism: Homo sapiens
Source: Harmonizome dataset DisGeNET Gene-Disease Associations
Set type: disease
Association: gene-disease associations curated from genetic association studies
Measurement: genetic association by data aggregation from genome-wide association and other genetic association studies

Arteriosclerosis occuring at an age that is younger than usual. (Human Phenotype Ontology, HP_0005177)

Genes (9):
APOB, WRN, LMNA, ABCG5, ABCG8, LDLR, LPL, PCSK9, LDLRAP1

Link: https://www.disgenet.org/browser/0/1/0/C1848486
